# Chronic airway obstruction

Organism: Homo sapiens
Source: Enrichr library PheWeb 2019
Set type: genes mapped to variants associated with a trait
Resource: http://pheweb.sph.umich.edu/

Genes (37):
ZEB2, CREB5, DMD, BX088651.2, CDH4, MRTFB, USP4, RP11-723G8.2, CNTNAP5, MRPS27, BMAL1, PARD3B, DNAJC1, KIF6, ABCA13, RBFOX1, TLE3, JRKL, DENND1A, KATNAL1, LYZL1, TMPRSS15, NHS, ERCC4, TGFBI,
TSNARE1, QRICH1, PDZRN4, CDC73, TPBG, ZNF181, HES1, VEGFA, TSPAN7, MLLT10, RAPGEF2, LRP1B
